CREBL2
Homo sapiens, miEAA, miRTarBase mature

microRNAs (63):
- hsa-miR-101-5p
- hsa-miR-105-5p
- hsa-miR-1468-3p
- hsa-miR-149-3p
- hsa-miR-15a-5p
- hsa-miR-15b-5p
- hsa-miR-16-5p
- hsa-miR-183-3p
- hsa-miR-186-5p
- hsa-miR-18a-5p
- hsa-miR-18b-5p
- hsa-miR-192-5p
- hsa-miR-195-5p
- hsa-miR-19a-3p
- hsa-miR-19b-3p
- hsa-miR-215-5p
- hsa-miR-2681-5p
- hsa-miR-3175
- hsa-miR-3185
- hsa-miR-32-3p
- hsa-miR-3688-3p
- hsa-miR-372-5p
- hsa-miR-374b-3p
- hsa-miR-3908
- hsa-miR-3919
- hsa-miR-3925-5p
- hsa-miR-3978
- hsa-miR-424-5p
- hsa-miR-4422
- hsa-miR-4424
- hsa-miR-4491
- hsa-miR-4524a-5p
- hsa-miR-4524b-5p
- hsa-miR-4653-3p
- hsa-miR-4657
- hsa-miR-4666a-3p
- hsa-miR-4666a-5p
- hsa-miR-4728-5p
- hsa-miR-4735-3p
- hsa-miR-4802-3p
- hsa-miR-497-5p
- hsa-miR-503-5p
- hsa-miR-548aj-5p
- hsa-miR-548at-5p
- hsa-miR-548aw
- hsa-miR-548f-5p
- hsa-miR-548g-5p
- hsa-miR-548x-5p
- hsa-miR-646
- hsa-miR-6507-5p
- hsa-miR-6513-3p
- hsa-miR-6749-3p
- hsa-miR-6785-5p
- hsa-miR-6794-3p
- hsa-miR-6832-3p
- hsa-miR-6835-3p
- hsa-miR-6838-5p
- hsa-miR-6878-5p
- hsa-miR-6883-5p
- hsa-miR-7847-3p
- hsa-miR-7853-5p
- hsa-miR-942-3p
- hsa-miR-95-5p
